GO term: tRNA (cytidine(34)-2'-O-ribose)-methyltransferase activity
Species: Saccharomyces cerevisiae S288C
Database: Gene Ontology annotations
Description: Catalysis of the reaction: cytidine(34) in tRNA + S-adenosyl-L-methionine = 2'-O-methylcytidine(34) in tRNA + H+ + S-adenosyl-L-homocysteine.
Identifier: GO:0141098
Synonyms: tRNA (cytidine 34-2'-O)-methyltransferase activity; tRNA (cytidine(34)-2'-O)-methyltransferase activity
Parent terms: is a tRNA (cytidine) methyltransferase activity
Aspect: molecular function
Evidence codes: IBA biological aspect of ancestor

Genes annotated directly (1):
- TRM7 (tRNA methyltransferase TRM7): enables, IBA
